# vagal neural crest

Organism: Danio rerio
Source: ZFIN single-gene phenotypes, by affected structure or process
Aspect: zebrafish anatomy

Vagal neural crest is adjacent to the first seven somites gives rise to both ganglionic and ectomesenchymal derivatives.

Genes whose perturbation gives this phenotype (5):
- arl6ip1 (ARL6 interacting reticulophagy regulator 1): (decreased size) AB + MO1-arl6ip1 + MO4-tp53 ZDB-PUB-120326-14; (decreased size) AB + MO1-arl6ip1 ZDB-PUB-120326-14
- bmp2b (bone morphogenetic protein 2b): (cell population proliferation decreased occurrence) zf15Tg + MO5-bmp2b ZDB-PUB-191219-8
- foxi1 (forkhead box i1): (decreased distance hyoid neural crest) foxi1<em1/em1> ZDB-PUB-030606-1
- chd7 (chromodomain helicase DNA binding protein 7): (decreased amount) TU + MO8-chd7 ZDB-PUB-160716-5; (decreased amount) TU + MO3-chd7 ZDB-PUB-160716-5
- chd8 (chromodomain helicase DNA binding protein 8): (spatial pattern) chd8<sa19827/+>; w37Tg (AB) ZDB-PUB-221115-77

Identifier: ZFA:0000818
Synonyms: post-otic neural crest
Parent terms: is a neural crest
